Organism: Homo sapiens
Source: Gene Ontology annotations
Aspect: molecular function
Evidence codes: IBA biological aspect of ancestor; IDA direct assay; IEA electronic annotation

Genes annotated directly (1):
- MTFMT: enables, IDA PMID:25288793; IEA; IBA

GO term: methionyl-tRNA formyltransferase activity
Catalysis of the reaction: 10-formyltetrahydrofolate + L-methionyl-tRNA + H2O = tetrahydrofolate + N-formylmethionyl-tRNA.
Identifier: GO:0004479
Parent terms: is a hydroxymethyl-, formyl- and related transferase activity; is a catalytic activity, acting on a tRNA
